Organism: Bos taurus
Source: Gene Ontology annotations
Aspect: biological process
Evidence codes: ISS sequence or structural similarity

Genes annotated directly (2):
- ZDHHC21 (zinc finger DHHC-type palmitoyltransferase 21): involved in, ISS
- CLIP3 (CAP-Gly domain containing linker protein 3): involved in, ISS

GO term: peptidyl-L-cysteine S-palmitoylation
The covalent attachment of a palmitoyl group to a sulfur (S) atom within a cysteine residue to form peptidyl-S-palmitoyl-L-cysteine.
Identifier: GO:0018230
Synonyms: peptidyl-cysteine S-palmitoylation; peptidyl-S-palmitoyl-L-cysteine anabolism from peptidyl-cysteine; peptidyl-S-palmitoyl-L-cysteine biosynthetic process from peptidyl-cysteine; peptidyl-S-palmitoyl-L-cysteine formation from peptidyl-cysteine; peptidyl-S-palmitoyl-L-cysteine synthesis from peptidyl-cysteine
Parent terms: is a protein palmitoylation
